# MESP2 (mesoderm posterior bHLH transcription factor 2)

Organism: Homo sapiens
Source: ChEA3, Enrichr query co-occurrence library
Content: the 300 genes that most often appear with the factor in gene lists submitted for enrichment analysis

Co-occurring genes (298):
PTP4A3 TINAGL1 MESP1 AURKB VSIG2 BHLHE40 GDF15 ANPEP PLPPR3 FOS MELTF CSTB NCOA3 EGR1 PGF HOOK2 FANCA CACNA1A CXCL10 PXDN FZD9 SOAT2 HOOK1 MSX2 DLEC1
PCDHB16 CDKN1A CELSR1 AXIN2 LAMB3 E2F2 NPPC CHAC1 LEF1 SOX9 C1QTNF1 KRT7 SERPINB8 DDR2 ATF3 GATA3 CPNE1 NR1D1 KRT19 TBX3 FMO4 ATOH8 KAZALD1 LGALS12 TGFBI
IRX3 MMP25 KLF4 PRDM1 DDIT4 IGFBP4 RAP1GAP FOXC1 CHD6 REXO2 JUNB CRABP2 SCIN SGK3 ID1 ADH7 PITX1 MRTFA COL9A2 HHAT GBX2 CREB3L1 PLEKHG6 SMIM29 CPA4
S100G ADAM8 ASCL2 LPAR1 MYB KRT8 CADPS2 COL2A1 CLDN3 PHLDA2 FST DUSP12 LRIG1 CITED4 PCDHGA5 SLC6A2 COL18A1 SERPINE1 GJB2 LOXL2 CHEK2 FGFR1 SGK1 BMP4 EFNA1
LFNG FOXC2 SMAD6 ETV4 FADS1 TFCP2L1 CDKN2B ID3 RASD2 DUSP6 LTBP3 ELF3 PRNP CCND1 ZBTB16 HIC1 LAMA4 LAMC2 NAPSA PLS1 ATP2A3 TXNIP FGFR3 ALDH3A1 SLC16A3
EGLN3 NOTUM BTG2 PKP1 WNT3 SLURP1 KHSRP SYTL1 ASIC2 ADM BMPER SIX1 SLC45A3 SNAI1 KIT RET WNT7B CLDN4 AHNAK TESC OVOL2 SEMA4A ESPN IGFBP3 DSP
CXCL14 BCL6 NR4A1 IRF6 ASS1 FOXQ1 GATA6 ITM2C EPHX1 COL9A3 JUN PKP3 EGR2 ITGB4 BIRC5 OSER1 BLNK FOSL1 EFNA2 SFRP2 HYAL1 FGF18 TBX1 PMEPA1 ETV5
BFSP1 ADGRG1 SMAD3 TMEM45B SACK1F TGIF1 FASN ARL4C DDIT4L PADI3 SULT2B1 ANK1 FZR1 MMP2 TRPM2 EGFR DLX3 ID2 EGR3 HECA S100A11P1 ADRA2C WNT5B FOSB FOXA1
GATA4 IER3 ALDH1A3 SLC7A11 SHANK2 CPNE7 KLRG1 VDR EDN1 SERPINE2 EFNA3 GC SLC7A5 ICAM5 SLC6A15 PPP1R1B SMAD7 SP5 EDN2 NFE2L3 STC2 BCL11B GADD45G HES6 MAFB
ALPL ARHGEF16 MSX1 FGFR2 SFRP1 CRABP1 TNFRSF19 ANGPTL4 POLR2D OVOL1 DNPEP EHF COL16A1 FSCN1 FCGBP HMOX1 POU2F3 PERP GTPBP4 ISL1 KRT18 WT1 GRHL3 MLF2 IRF7
STRA6 EPAS1 RASD1 ETNK2 LPAR3 ABCA1 B4GALNT1 RNF43 ARL4D SPHK1 ZFP36L1 TTC9 ABCD1 THBS1 SLPI HSPB1 NUPR1 EPHA2 GADD45B SUSD4 CRYBG2 PDGFRA PPARG DHX8 CDCP1
GATD3 COL3A1 WNT4 SEMA3C HOPX FOXL1 ALDH1A2 NUAK1 ESR1 ZNF750 OTX1 MRC2 GALNT6 SACK1H PAEP DKK1 NGFR SOCS3 LMX1B SULF2 RPRM WFDC2 HES2
